CACNG2 (Homo sapiens): relations recorded in curated interaction databases

CACNG2 interacts with ABCC2 (BioGRID) [PMID 33961781]; AMPH (HPRD) [PMID 10931822]; AP1B1 (HPRD) [PMID 10931822]; APP (BioGRID) [PMID 21832049]; ATF1 (IntAct/BioGRID) [PMID 26186194, 28514442]; CALM1 (HPRD) [PMID 15902271]; CALM2 (HPRD) [PMID 15902271]; CALM3 (HPRD) [PMID 15902271]; CCNT1 (IntAct/BioGRID) [PMID 26186194, 28514442, 33961781]; CHEK2 (BioGRID) [PMID 33961781]; CSNK1D (IntAct/BioGRID) [PMID 26186194, 28514442, 33961781]; CSNK1E (IntAct/BioGRID) [PMID 26186194, 28514442, 33961781]; DLG1 (BioGRID/HPRD) [PMID 11140673, 16637659]; DLG2 (HPRD) [PMID 16637659]; DLG3 (HPRD) [PMID 16637659]; DLG4 (BioGRID/HPRD) [PMID 11140673, 11805122]; DNM1 (HPRD) [PMID 10931822]; EPHA7 (IntAct/BioGRID) [PMID 26186194, 28514442, 33961781]; GOPC (IntAct/BioGRID) [PMID 26186194, 28514442, 33961781]; GRIA1 (BioGRID/HPRD) [PMID 11140673]; GRIA2 (BioGRID) [PMID 11140673]; GRIA4 (BioGRID/HPRD) [PMID 11140673]; GRIN1 (BioGRID) [PMID 11140673]; HBS1L (IntAct/BioGRID) [PMID 26186194, 28514442, 33961781]; HDAC1 (HPRD) [PMID 10933397].
CACNG2 interacts with HDAC2 (HPRD) [PMID 10933397]; HMGN1 (IntAct/BioGRID) [PMID 30021884]; ITPR2 (IntAct/BioGRID) [PMID 26186194, 28514442, 33961781]; LRRC1 (BioGRID) [PMID 33961781]; MEF2B (HPRD) [PMID 10531067, 12700764]; MEF2D (HPRD) [PMID 15902271]; MSTO1 (IntAct/BioGRID) [PMID 28514442]; MTCH2 (BioGRID) [PMID 26186194]; PATJ (HPRD) [PMID 16637659]; PPFIA1 (IntAct) [PMID 9647694, 11931740]; PPIAL4G (IntAct/BioGRID) [PMID 28514442]; PPP3CA (HPRD) [PMID 11714752]; PPP3CB (HPRD) [PMID 9655484]; PPP3CC (HPRD) [PMID 11714752]; PRKACA (HPRD) [PMID 11805122]; SIN3A (HPRD) [PMID 10933397]; SRPK2 (IntAct/BioGRID) [PMID 23602568]; STAT3 (IntAct/BioGRID) [PMID 26186194, 28514442, 33961781]; WIPF1 (IntAct/BioGRID) [PMID 32296183]; YWHAQ (HPRD) [PMID 15902271].
CACNG2 is in a complex with AP2A1 (CORUM) [PMID 24217640]; AP2M1 (CORUM) [PMID 24217640]; AP3D1 (CORUM) [PMID 24217640]; AP3M2 (CORUM) [PMID 24217640]; GRIA1 (CORUM) [PMID 24217640]; GRIA2 (CORUM) [PMID 24217640].